Organism: Homo sapiens
Source: Harmonizome dataset DisGeNET Gene-Disease Associations
Set type: disease
Association: gene-disease associations curated from genetic association studies
Measurement: genetic association by data aggregation from genome-wide association and other genetic association studies

Genes (109):
CYBA, MTHFR, CYBB, CRP, GDNF, ADK, MPO, TNF, DAPK2, DNM1L, GPLD1, TAF8, HMGB1, MDK, APLNR, CD40, CAT, CDK20, CX3CR1, AGT, ACP4, IGF2, PTPN22, SLC25A14, SLC26A4,
CTSB, PREP, PECAM1, HFE, LPL, TBXAS1, PLAT, GPR17, IL1B, MMP9, IFNB1, IL20, MSI1, IL17B, DENR, PAEP, SOD1, ACE, CHI3L1, HGF, ADIPOQ, RELA, VCAM1, PDGFB, CHM,
NES, STAT6, PLD2, MINDY4, WNK1, TSPAN33, FZD1, GORASP1, ADNP, BECN1, SIRT3, CASP3, NUP43, HNMT, APOA1, KLF11, SIRT1, DLD, IL6, AIF1, SYT1, TRPC1, PLD1, GAS6, UTRN,
MPZL2, WNT3A, CDKL1, TP53, AQP1, SLC1A1, AGTR1, TRAF3, IL33, PRKCH, TRAF6, NLRP3, CRMP1, VEGFA, IL10, NOS3, UCP2, REN, F5, STS, FLT4, PSMC6, CTSG, THBD, SACM1L,
SLC19A1, FGF2, SORBS1, PYCARD, CSF3, CSF1R, BCL2, PARG, PPARG

Gene list: Brain Infarction
Link: https://www.disgenet.org/browser/0/1/0/C0751955
